Organism: Gallus gallus
Source: Gene Ontology annotations
Aspect: biological process
Evidence codes: ISA sequence alignment

Genes annotated directly (1):
- TGFB2 (transforming growth factor beta 2): involved in, ISA PMID:10401723

Further genes annotated to more specific terms (271):
CTSH, CAPN3, MELK, TMEM109, NR3C1, SLC1A1, VPS54, NOTCH2, PDK1, TBX2, PBLD, DYRK2, ITPK1, DFFB, BAP1, BIRC6, TGFBR2, PMAIP1, TRPC5, PLSCR1, DFNA5, FOXO1, BNIP3, DFFA, ACAA2,
JMY, TP63, ATF2, CTSB, DAP3, ATP2A3, BID, MDM2, CASP8, DNASE1L3, LOC378902, BLOC1S2, RHOT1, ANXA6, EP300, FADD, RB1, ERCC3, A0A8V0ZC85, PKLR, ERBB4, NGF, ITGAV, CDKN1B, TSC2,
SAV1, CRIP2, RNF41, FAS, PAK5, BIK, PDCD6, SNW1, OGT, PDE3A, CIDEA, A0A8V0Y8Z7, XKR6, DAPK2, CASP18, AIFM1, ENDOG, CRADD, PPIF, FASTKD2, DDX5, DICER1, BCL2, SCRIB, BMF,
TAOK1, PAWR, AIFM2, LMBR1L, NFKBIZ, RPS27L, SIVA1, HTRA2, SLIT3, CASP6, SPG7, BOK, FAM162A, EXOG, PGAM5, CIB1, INFG, CHEK2, BCL10, PDCD10, TOP2A, NPR2, PRICKLE1, CAV1, AATK,
DAP, DAPK1, SHH, SELENOK, CEBPB, CUL1, TNFRSF21, UACA, SFN, HIP1R, SIRT1, EMP2, STK25, ACVR1C, TOPORS, ERBB3, PMLL, SGPL1, CYP1B1, DNAJC10, GAPDH, E2F1, IFI27L2, ERO1A, VDAC2,
BCL2L13, CHAC1, CECR2, APAF1, BRSK1, P2RX4, GZMA, AEN, APOPT1, FAP, SIK1, BNIP1, HIC2, FNIP2, TP53, BNIP2, TNFSF10, A0A8V0XIN7, TMEM117, PLEKHO2, CTSD, SFRP2, NINJ2, HIPK2, BCL2L10,
TP53I3, CASP2, CAPN10, PDCD2L, ATF4, HSPD1, LOC107050199, BAK1, A0A8V0YTP2, POU4F1, USP28, TP53BP2, INHBA, GSKIP, DIDO1, NKX3-1, LOC121107542, ZPR1, ATG9A, A0A8V0XAB0, STK24, A0A8V0XJM7, RNF152, CERS3, MCM2,
GGCT, MCL1, GZMM, A0A8V0ZGA5, CDK5RAP3, BRAT1, EXFABP, XKR8, GRAMD4, IKBKE, MAP3K5, CYLD, HTRA1, ARL6IP5, ATM, LRRC27, FGFR3, CASP8AP2, GLI3, PRKDC, SIX3, MYBBP1A, TNFRSF1B, PPP1R13B, LAMP1,
NINJ1, DAB2IP, LONRF2, STK11, VPS35, TP73, TNFRSF10B, ERN2, IL12A, LAPTM5, PARP1, DFNB59, TRAF2, BRE, ERN1, IRF1, DDIT4, CRIP1, RHOT2, CTSC, GZMK, CYFIP2, CDIP1, CASP7, MLKL,
GSN, RELT, ITPR1, PTPMT1, A0A8V0ZRY6, EMP1, TP53INP1, ATG3, FAM162BL, BMPR2, EPHA2, WNT1, TCHP, MLLT11, FASLG, TRADD, ATN1, CUL3, REL, PML, NAIF1, NGFR, QRICH1, CIDEC, DNM1L,
CASP3, XKR7, ZNF622, XKR4, SLIT2, CARD8, DIABLO, HIP1, MYD88, RYR2, BCL2L1, DNASE2B, ACVR1B, TLR3, THEM4, CARD9, NSG1, HIC1, RNF130, STK4, TM2D1

GO term: cell death
Any biological process that results in permanent cessation of all vital functions of a cell. A cell should be considered dead when any one of the following molecular or morphological criteria is met: (1) the cell has lost the integrity of its plasma membrane; (2) the cell, including its nucleus, has undergone complete fragmentation into discrete bodies (frequently referred to as apoptotic bodies). The cell corpse (or its fragments) may be engulfed by an adjacent cell in vivo, but engulfment of whole cells should not be considered a strict criteria to define cell death as, under some circumstances, live engulfed cells can be released from phagosomes (see PMID:18045538).
Identifier: GO:0008219
Parent terms: is a cellular process
Child terms with annotated genes: programmed cell death (272)
